Gene set: 18049111-Table2
Species: Homo sapiens
Database: Harmonizome dataset GeneSigDB Published Gene Signatures
Study: PMID:18049111
Link: http://genesigdb.org/genesigdb/signaturedetail.jsp?signatureId=18049111-Table2
Set type: PubMedID
Association: gene-PubMedID associations by PubMedID of publication reporting gene signature
Measurement: association by data aggregation

Genes (23):
PDGFB, FGF9, MMP16, VEGFB, PDGFD, MMP19, PDGFC, FGF22, FGF2, MMP24, FGF4, CDH2, ITGA9, ITGB6, FGF5, MMP17, HGF, PDGFA, TIMP3, ITGA2, CXCL12, MMP11, CXCL6
